Organism: Homo sapiens
Source: Alliance of Genome Resources disease annotations
Evidence codes: IEP expression pattern

Associated genes (2):
- GP1BA (glycoprotein Ib platelet subunit alpha): marker, IEP PMID:32724431
- PRG2 (proteoglycan 2, pro eosinophil major basic protein): marker, IEP PMID:28439450

Further genes annotated to more specific terms (1):
- TRAF7 (TNF receptor associated factor 7)

Disease: peritoneum cancer
An organ system cancer that is located in the peritoneum.
Identifier: DOID:1725
Synonyms: cancer of peritoneum
Parent terms: is a organ system cancer; is a Peritoneal Neoplasms
Child terms with annotated genes: peritoneal mesothelioma (1)
